# GET complex

Organism: Danio rerio
Source: Gene Ontology annotations
Aspect: cellular component
Evidence codes: IBA biological aspect of ancestor

An endoplasmic reticulum protein-containing complex that is conserved in eukaryotics and that mediates the insertion of tail-anchored proteins into the ER membrane. In yeast, includes Get1p, Get2p and Get3p proteins.

Genes annotated directly (3):
- get3 (guided entry of tail-anchored proteins factor 3, ATPase): part of, IBA
- get1 (guided entry of tail-anchored proteins factor 1): part of, IBA
- camlg (calcium modulating ligand): part of, IBA

Identifier: GO:0043529
Parent terms: is a endoplasmic reticulum protein-containing complex
